# HMG20A (high mobility group 20A)

Organism: Homo sapiens
Source: ChEA3 tissue library, fibroblast
Content: genes co-expressed with the factor in samples of this tissue

Co-expressed genes (300):
ZMYM2, LTA4H, PRSS44P, DENND11, LRFN2, KDM5B, LRATD2, RAB19, HOOK1, GRB7, TC2N, ZNF678, CKMT1B, EPB41, SINHCAF, SCRT2, MBTD1, LCK, RP5-862P8.2, LRBA, CELSR3, RMND5A, SORL1, RIMS4, NIPSNAP1,
PCDHAC1, GRK3, CCNB1IP1, NANOG, HTR2C, FAM169A, SEPTIN3, RP11-472F14.4, NELL2, PROKR1, LIN28B, GPR27, ADCY1, SALL2, STRBP, HNRNPC, DIPK1B, F11R, SLAIN1, IGF2BP1, RBM11, FNBP1L, ADGRV1, GCNT2, CAMKV,
PROK2, AFDN, CKMT1A, CDS1, PACSIN1, NAP1L2, UST, HSD17B4, RACK1, IGF2BP3, STK26, PROKR2, GPBP1, AIF1L, RP5-875O13.7, DLG3, TET1, LDHB, FAM220CP, USP44, FHIP1A, GLDC, BEND4, LAPTM4B, CXADR,
ATP8A1, MYCN, USP9X, KLHL23, NALF2, VASH2, PPM1E, ZNF204P, BCL9, AASS, ADD2, DSG2, ADAM22, KDM1A, FGFR2, JPH1, GABRB3, RPRD1A, CBX2, KCNG3, KLHL4, P2RY1, SYT13, PREX2, DUSP16,
TRIM24, AGTPBP1, SETP5, PROM1, CBLC, CECR2, RAB11FIP4, NKAIN1, CHD7, NUP205, KIF21B, HNRNPLP2, SOX3, RCC2, HOMER1, ESRP1, TUBB2B, SNRPN, MERTK, RP11-2G1.2, IL17RD, BEX2, CCDC88C, PCDHA12, GLT1D1,
USP28, VANGL2, MATR3, HPCAL4, UBR5, PHF21B, FOXD3, GRID2, KIF1A, ALG1L1P, PHC1, WNK3, RAC3, TRIM71, RP11-255H23.2, ADGRL1, MEX3A, CNOT1, OLIG1, PUM1, FREM2, MEMO1P4, CTC-327F10.1, SPTBN2, CPVL,
ADGRF3, NUP210, ANAPC1, MAP7, VCY, VCY1B, RP1-168P16.3, CACNA1B, ZNF254, GAB4, IGSF9B, PPAT, SALL4, XKR7, NUP160, H2BC7, JPH3, IQGAP2, UGT3A2, GALNT8, LRRC61, GOLGA2P7, TMEM151B, MAL2, CRABP1,
CAND1, ANP32A, RPL3, COBL, FAT3, DCP2, BANK1, PLEKHA8, ZDBF2, WSCD1, SNX10, CHD8, TTC9, GRIP1, DENND1C, TDRP, VRTN, LHFPL4, MRPS18AP1, DSC2, FGF11, ARFGEF3, GPC3, ZNF711, PNMA8A,
LRRN1, WNK2, PRR23B, JMJD1C, ADCY2, KCNQ2, PATZ1, VWDE, ZFP42, PRKCQ, SLC7A3, BRWD3, NSD1, RP11-15H20.2, OGDHL, GDAP1L1, CXorf65, SMPDL3B, CRIPTO, PTPRZ1, SEPHS1, NMU, MYSM1, SELENOI, TUNAR,
PARP1, PAIP2B, ARL5B, EPB41L4B, PLCH1, PDZD4, ENHO, LIN28A, JARID2, EIF4B, PALD1, ALMS1, RP11-554D14.2, FGFR4, IGDCC3, GPRIN2, OR1R1, LRRC8B, TAF4B, FUBP1, RCOR2, GTPBP1, ACVR2B, TEX15, NLN,
SYT6, DDX17, HIC2, AK4, ZDHHC22, CACNG7, NLGN4X, SMARCC1, RPL4, POLR3G, DCAF12L1, ZIC2, PRKX, N4BP3, CSAG2, PHF3, CTC-518B2.8, POU2F1, CNMD, CSNK2A1, FTLP12, PLS1, ARID3B, SCAMP5, MED12L,
MAP3K9, FAM131B, AP1M2, KDM6A, EPHA1, ATP1A3, SMIM24, ACACA, TPD52, NUP133, TMEM125, ZMYM3, NAP1L1P2, TBC1D4, HCN4, EIF4EBP2, ZNF398, PHLPP1, RP11-39H3.1, GRID2IP, RYR2, FRG2MP, CRIP3, H2BC6, PDE7A
